# ROR2 (ROR family WNT receptor 2)

Organism: Homo sapiens
Source: KEA3, BioGRID 2021 library
Content: binding partners from BioGRID

Interacting proteins (90):
- ACTMAP (actin maturation protease)
- ALG13 (ALG13 UDP-N-acetylglucosaminyltransferase subunit)
- ARID5A (AT-rich interaction domain 5A)
- ATXN7L1 (ataxin 7 like 1)
- BHLHE40 (basic helix-loop-helix family member e40)
- C10orf55 (chromosome 10 putative open reading frame 55)
- C1orf94 (chromosome 1 open reading frame 94)
- CDC14A (cell division cycle 14A)
- CDC25C (cell division cycle 25C)
- CREM (cAMP responsive element modulator)
- CRX (cone-rod homeobox)
- DAB1 (DAB adaptor protein 1)
- DAZAP2 (DAZ associated protein 2)
- DUSP1 (dual specificity phosphatase 1)
- DUSP10 (dual specificity phosphatase 10)
- DUSP14 (dual specificity phosphatase 14)
- DUSP18 (dual specificity phosphatase 18)
- DUSP19 (dual specificity phosphatase 19)
- DUSP21 (dual specificity phosphatase 21)
- DUSP29 (dual specificity phosphatase 29)
- DUSP6 (dual specificity phosphatase 6)
- ERBB2 (erb-b2 receptor tyrosine kinase 2)
- EYA2 (EYA transcriptional coactivator and phosphatase 2)
- FAM168B (family with sequence similarity 168 member B)
- FOSB (FosB proto-oncogene, AP-1 transcription factor subunit)
- HIVEP1 (HIVEP zinc finger 1)
- HNRNPL (heterogeneous nuclear ribonucleoprotein L)
- HRAS (HRas proto-oncogene, GTPase)
- HSP90AA1 (heat shock protein 90 alpha family class A member 1)
- IKBKG (inhibitor of nuclear factor kappa B kinase regulatory subunit gamma)
- ILKAP (ILK associated serine/threonine phosphatase)
- ISX (intestine specific homeobox)
- KRAS (KRas proto-oncogene, GTPase)
- KRTAP19-7 (keratin associated protein 19-7)
- KRTAP6-2 (keratin associated protein 6-2)
- KRTAP7-1 (keratin associated protein 7-1)
- LHX6 (LIM homeobox 6)
- MAGED1 (MAGE family member D1)
- MAP3K7 (mitogen-activated protein kinase kinase kinase 7)
- MOV10 (Mov10 RNA helicase)
- MSX2 (msh homeobox 2)
- MTMR1 (myotubularin related protein 1)
- MTMR2 (myotubularin related protein 2)
- MTMR6 (myotubularin related protein 6)
- MTMR9 (myotubularin related protein 9)
- NRAS (NRAS proto-oncogene, GTPase)
- NTRK1 (neurotrophic receptor tyrosine kinase 1)
- NXF1 (nuclear RNA export factor 1)
- OTULINL (OTU deubiquitinase with linear linkage specificity like)
- PDS5B (PDS5 cohesin associated factor B)
- PITX1 (paired like homeodomain 1)
- PLA2G10 (phospholipase A2 group X)
- POU2AF1 (POU class 2 homeobox associating factor 1)
- PPM1A (protein phosphatase, Mg2+/Mn2+ dependent 1A)
- PPM1B (protein phosphatase, Mg2+/Mn2+ dependent 1B)
- PPM1F (protein phosphatase, Mg2+/Mn2+ dependent 1F)
- PPP3CB (protein phosphatase 3 catalytic subunit beta)
- PRKAB2 (protein kinase AMP-activated non-catalytic subunit beta 2)
- PRR20A (proline rich 20A)
- PRR20B (proline rich 20B)
- PRR20C (proline rich 20C)
- PRR20D (proline rich 20D)
- PRR20E (proline rich 20E)
- PRR23E (PRR23 family member E)
- PTPN11 (protein tyrosine phosphatase non-receptor type 11)
- PTPN12 (protein tyrosine phosphatase non-receptor type 12)
- PTPN20 (protein tyrosine phosphatase non-receptor type 20)
- PTPN6 (protein tyrosine phosphatase non-receptor type 6)
- PTPN7 (protein tyrosine phosphatase non-receptor type 7)
- PTPRA (protein tyrosine phosphatase receptor type A)
- PTPRR (protein tyrosine phosphatase receptor type R)
- RBPMS (RNA binding protein, mRNA processing factor)
- RET (ret proto-oncogene)
- RHBDF2 (rhomboid 5 homolog 2)
- ROR2 (ROR family WNT receptor 2)
- RPS6KA2 (ribosomal protein S6 kinase A2)
- SEC62 (SEC62 preprotein translocation factor)
- SOX14 (SRY-box transcription factor 14)
- STOX1 (storkhead box 1)
- STYX (serine/threonine/tyrosine interacting protein)
- TAB1 (TGF-beta activated kinase 1 (MAP3K7) binding protein 1)
- TENT5A (terminal nucleotidyltransferase 5A)
- TLX3 (T cell leukemia homeobox 3)
- TMEM17 (transmembrane protein 17)
- TMEM216 (transmembrane protein 216)
- TPTE (transmembrane phosphatase with tensin homology)
- VENTX (VENT homeobox)
- WNT1 (Wnt family member 1)
- ZMYM4 (zinc finger MYM-type containing 4)
- ZNF34 (zinc finger protein 34)
